positive regulation of alkaline phosphatase activity
Mus musculus, Gene Ontology annotations

Any process that increases the frequency, rate or extent of alkaline phosphatase activity, the catalysis of the reaction: an orthophosphoric monoester + H2O = an alcohol + phosphate, with an alkaline pH optimum.

Identifier: GO:0010694
Parent terms: is a positive regulation of phosphatase activity
Aspect: biological process
Evidence codes: ISO sequence orthology

Genes annotated directly (2):
- Itga2 (integrin alpha 2): involved in, ISO
- Smad3 (SMAD family member 3): involved in, ISO
